Relations of Homo sapiens ADARB1 in curated interaction databases, through Pathway Commons

ADARB1 interacts with AATF (BioGRID) [PMID 33961781]; ACIN1 (BioGRID) [PMID 32433965]; ACTA1 (BioGRID) [PMID 32433965]; ACTA2 (BioGRID) [PMID 32433965]; ACTB (BioGRID) [PMID 32433965]; ACTBL2 (BioGRID) [PMID 32433965]; ACTC1 (BioGRID) [PMID 32433965]; ACTG1 (BioGRID) [PMID 32433965]; ACTG2 (BioGRID) [PMID 32433965]; ADAR (BioGRID) [PMID 32433965]; ADARB2 (BioGRID) [PMID 32433965]; ADGRE5 (IntAct/BioGRID) [PMID 28514442, 33961781]; AHCTF1 (BioGRID) [PMID 32433965]; AHNAK (BioGRID) [PMID 32433965]; ANK2 (BioGRID) [PMID 32433965]; ANLN (BioGRID) [PMID 32433965]; APP (BioGRID) [PMID 21244100, 21832049]; AQR (BioGRID) [PMID 32433965]; ATP1A4 (BioGRID) [PMID 32433965]; BBX (BioGRID) [PMID 33961781]; BEND7 (BioGRID) [PMID 33961781]; BLM (BioGRID) [PMID 32433965]; BMI1 (BioGRID) [PMID 24457600]; BMS1 (BioGRID) [PMID 33961781]; BPTF (BioGRID) [PMID 32433965].
ADARB1 interacts with BRIX1 (BioGRID) [PMID 24778252, 33961781]; BUD13 (BioGRID) [PMID 33961781]; C1orf35 (BioGRID) [PMID 24778252]; C7orf50 (BioGRID) [PMID 24778252, 33961781]; C8orf33 (BioGRID) [PMID 33961781]; CBX5 (BioGRID) [PMID 32433965]; CCAR2 (BioGRID) [PMID 32433965]; CCDC106 (BioGRID) [PMID 33961781]; CCDC124 (BioGRID) [PMID 24778252]; CCDC137 (BioGRID) [PMID 33961781]; CCDC86 (BioGRID) [PMID 33961781]; CCNT1 (BioGRID) [PMID 32433965]; CDK12 (BioGRID) [PMID 33961781]; CEBPZ (BioGRID) [PMID 32433965, 33961781]; CENPN (BioGRID) [PMID 33961781]; CENPU (BioGRID) [PMID 33961781]; CENPV (BioGRID) [PMID 33961781]; CHD3 (BioGRID) [PMID 32433965, 33961781]; CHD4 (BioGRID) [PMID 32433965]; CHD5 (BioGRID) [PMID 32433965]; CHD8 (BioGRID) [PMID 32433965]; COLGALT1 (BioGRID) [PMID 32433965]; CORO1B (BioGRID) [PMID 32433965]; CPSF6 (BioGRID) [PMID 32433965]; CSNK2A1 (IntAct) [PMID 32814053].
ADARB1 interacts with CTCF (BioGRID) [PMID 33961781]; CWF19L2 (BioGRID) [PMID 32433965]; DAP3 (BioGRID) [PMID 33961781]; DCN (IntAct) [PMID 35914814]; DDX1 (BioGRID) [PMID 32433965]; DDX10 (BioGRID) [PMID 32433965, 33961781]; DDX21 (BioGRID) [PMID 32433965, 33961781]; DDX24 (BioGRID) [PMID 33961781]; DDX27 (BioGRID) [PMID 33961781]; DDX31 (BioGRID) [PMID 33961781]; DDX3Y (BioGRID) [PMID 32433965]; DDX46 (BioGRID) [PMID 32433965]; DDX5 (BioGRID) [PMID 32433965]; DDX50 (BioGRID) [PMID 33961781]; DDX51 (BioGRID) [PMID 33961781]; DDX54 (BioGRID) [PMID 33961781]; DDX55 (BioGRID) [PMID 32433965]; DDX56 (BioGRID) [PMID 33961781]; DHX30 (BioGRID) [PMID 33961781]; DIDO1 (BioGRID) [PMID 32433965]; DKC1 (BioGRID) [PMID 33961781]; DNTTIP2 (BioGRID) [PMID 33961781]; EBNA1BP2 (BioGRID) [PMID 24778252, 33961781]; EDIL3 (IntAct) [PMID 35914814]; EEF1A1 (BioGRID) [PMID 32433965].
ADARB1 interacts with EEF1B2 (BioGRID) [PMID 32433965]; EEF1D (BioGRID) [PMID 32433965]; EFTUD2 (BioGRID) [PMID 32433965]; EHHADH (IntAct/BioGRID) [PMID 32296183]; EIF2AK2 (IntAct/BioGRID) [PMID 32296183]; EIF3A (BioGRID) [PMID 32433965]; EIF3C (BioGRID) [PMID 32433965]; EIF3CL (BioGRID) [PMID 32433965]; ELAVL1 (BioGRID) [PMID 32433965]; ELAVL3 (BioGRID) [PMID 32433965]; ELAVL4 (BioGRID) [PMID 32433965]; EMG1 (BioGRID) [PMID 32433965]; ESYT2 (BioGRID) [PMID 32433965]; EXOSC10 (BioGRID) [PMID 32433965]; FEN1 (BioGRID) [PMID 32433965]; FLNA (BioGRID) [PMID 32433965]; FTSJ3 (BioGRID) [PMID 32433965, 33961781]; FXR2 (BioGRID) [PMID 32433965]; FYTTD1 (BioGRID) [PMID 33961781]; GCN1 (BioGRID) [PMID 32433965]; GLE1 (BioGRID) [PMID 33961781]; GLYR1 (BioGRID) [PMID 33961781]; GNL2 (BioGRID) [PMID 32433965, 33961781]; GNL3 (BioGRID) [PMID 33961781]; GRSF1 (BioGRID) [PMID 33961781].
ADARB1 interacts with GTF2F2 (BioGRID) [PMID 32433965]; GTF2I (BioGRID) [PMID 32433965]; GTF3C4 (BioGRID) [PMID 32433965]; GTPBP10 (BioGRID) [PMID 33961781]; GTPBP4 (BioGRID) [PMID 33961781]; GZF1 (BioGRID) [PMID 33961781]; H1-1 (BioGRID) [PMID 33961781]; H2AC11 (BioGRID) [PMID 33961781]; H2AC13 (BioGRID) [PMID 33961781]; H2AC15 (BioGRID) [PMID 33961781]; H2AC16 (BioGRID) [PMID 33961781]; H2AC17 (BioGRID) [PMID 33961781]; H2AX (BioGRID) [PMID 33961781]; H2AZ2 (BioGRID) [PMID 32433965]; H2BC10 (BioGRID) [PMID 32433965]; H2BC11 (BioGRID) [PMID 32433965]; H2BC12 (BioGRID) [PMID 32433965]; H2BC12L (BioGRID) [PMID 32433965]; H2BC13 (BioGRID) [PMID 32433965]; H2BC14 (BioGRID) [PMID 32433965]; H2BC15 (BioGRID) [PMID 32433965]; H2BC17 (BioGRID) [PMID 32433965]; H2BC18 (BioGRID) [PMID 32433965]; H2BC21 (BioGRID) [PMID 32433965]; H2BC26 (BioGRID) [PMID 32433965].
ADARB1 interacts with H2BC3 (BioGRID) [PMID 32433965]; H2BC4 (BioGRID) [PMID 32433965]; H2BC5 (BioGRID) [PMID 32433965]; H2BC6 (BioGRID) [PMID 32433965]; H2BC7 (BioGRID) [PMID 32433965]; H2BC8 (BioGRID) [PMID 32433965]; H2BC9 (BioGRID) [PMID 32433965]; HADHA (BioGRID) [PMID 32433965]; HCFC1 (BioGRID) [PMID 32433965]; HDAC2 (BioGRID) [PMID 32433965]; HDLBP (BioGRID) [PMID 32433965]; HNRNPA1 (IntAct/BioGRID) [PMID 26496610, 32433965]; HNRNPA1L2 (BioGRID) [PMID 32433965]; HNRNPAB (BioGRID) [PMID 32433965]; HNRNPC (BioGRID) [PMID 33961781]; HNRNPD (BioGRID) [PMID 32433965]; HNRNPDL (BioGRID) [PMID 32433965]; HNRNPH1 (BioGRID) [PMID 26760575, 32433965]; HNRNPH2 (BioGRID) [PMID 32433965]; HNRNPK (BioGRID) [PMID 32433965]; HNRNPL (BioGRID) [PMID 28611215, 32433965]; HNRNPM (BioGRID) [PMID 32433965]; HNRNPR (BioGRID) [PMID 32433965]; HP1BP3 (BioGRID) [PMID 33961781]; HSPA5 (BioGRID) [PMID 32433965].
ADARB1 interacts with HSPA8 (BioGRID) [PMID 32433965]; HSPA9 (BioGRID) [PMID 32433965]; IARS1 (BioGRID) [PMID 32433965]; IFRD2 (BioGRID) [PMID 24778252]; ILF3 (BioGRID) [PMID 32433965, 33961781]; IMP3 (BioGRID) [PMID 33961781]; IMP4 (BioGRID) [PMID 33961781]; JUN (IntAct) [PMID 32814053]; KDM1A (BioGRID) [PMID 32433965]; KHSRP (BioGRID) [PMID 32433965]; KIF4A (BioGRID) [PMID 32433965]; KNOP1 (BioGRID) [PMID 32433965]; LARP6 (IntAct) [PMID 35914814]; LAS1L (BioGRID) [PMID 32433965]; LIMA1 (BioGRID) [PMID 32433965]; LLPH (BioGRID) [PMID 33961781]; LMNA (BioGRID) [PMID 32433965]; LRPPRC (BioGRID) [PMID 26344197]; LYAR (BioGRID) [PMID 33961781]; MACROH2A1 (BioGRID) [PMID 32433965]; MAP1LC3A (IntAct) [PMID 20562859]; MCM4 (BioGRID) [PMID 32433965]; MCM7 (BioGRID) [PMID 32433965]; MDC1 (BioGRID) [PMID 32433965]; MED1 (BioGRID) [PMID 32433965].
ADARB1 interacts with MIR1-1 (BioGRID) [PMID 28431233]; MIR1-2 (BioGRID) [PMID 28431233]; MIR106A (BioGRID) [PMID 28431233]; MIR138-1 (BioGRID) [PMID 28431233]; MIR140 (BioGRID) [PMID 28431233]; MIR141 (BioGRID) [PMID 28431233]; MIR143 (BioGRID) [PMID 28431233]; MIR145 (BioGRID) [PMID 28431233]; MIR155 (BioGRID) [PMID 28431233]; MIR15B (BioGRID) [PMID 28431233]; MIR16-2 (BioGRID) [PMID 28431233]; MIR199A2 (BioGRID) [PMID 28431233]; MIR19B2 (BioGRID) [PMID 28431233]; MIR200A (BioGRID) [PMID 28431233]; MIR200B (BioGRID) [PMID 28431233]; MIR206 (BioGRID) [PMID 28431233]; MIR221 (BioGRID) [PMID 28431233]; MIR222 (BioGRID) [PMID 28431233]; MIR29B2 (BioGRID) [PMID 28431233]; MIR29C (BioGRID) [PMID 28431233]; MIR31 (BioGRID) [PMID 28431233]; MIR34A (BioGRID) [PMID 28431233]; MIR34B (BioGRID) [PMID 28431233]; MIR363 (BioGRID) [PMID 28431233]; MIR7-2 (BioGRID) [PMID 28431233].
ADARB1 interacts with MIR7-3 (BioGRID) [PMID 28431233]; MIR9-1 (BioGRID) [PMID 28431233]; MIR9-2 (BioGRID) [PMID 28431233]; MIR9-3 (BioGRID) [PMID 28431233]; MIR92A1 (BioGRID) [PMID 28431233]; MIR92A2 (BioGRID) [PMID 28431233]; MIR98 (BioGRID) [PMID 28431233]; MIRLET7A1 (BioGRID) [PMID 28431233]; MIRLET7A3 (BioGRID) [PMID 28431233]; MIRLET7B (BioGRID) [PMID 28431233]; MIRLET7C (BioGRID) [PMID 28431233]; MIRLET7F1 (BioGRID) [PMID 28431233]; MIRLET7F2 (BioGRID) [PMID 28431233]; MIRLET7G (BioGRID) [PMID 28431233]; MKI67 (BioGRID) [PMID 32433965]; MOV10 (BioGRID) [PMID 33961781]; MPHOSPH10 (BioGRID) [PMID 33961781]; MRPL12 (BioGRID) [PMID 32433965]; MRPS5 (BioGRID) [PMID 33961781]; MRPS9 (BioGRID) [PMID 33961781]; MRTO4 (BioGRID) [PMID 24778252, 33961781]; MT-CO2 (BioGRID) [PMID 32433965]; MTA1 (BioGRID) [PMID 32433965]; MTERF1 (BioGRID) [PMID 32433965]; MYBBP1A (BioGRID) [PMID 32433965, 33961781].
ADARB1 interacts with MYCN (BioGRID) [PMID 35013218]; MYH9 (BioGRID) [PMID 32433965]; NAT10 (BioGRID) [PMID 32433965]; NBN (BioGRID) [PMID 32433965]; NCBP3 (IntAct) [PMID 26382858]; NCL (BioGRID) [PMID 32433965, 33961781]; NGDN (BioGRID) [PMID 33961781]; NIFK (BioGRID) [PMID 24778252]; NIP7 (BioGRID) [PMID 33961781]; NKAPD1 (BioGRID) [PMID 33961781]; NKRF (IntAct/BioGRID) [PMID 32296183, 33961781]; NKTR (BioGRID) [PMID 33961781]; NLE1 (BioGRID) [PMID 33961781]; NMNAT1 (BioGRID) [PMID 33961781]; NOC2L (BioGRID) [PMID 33961781]; NOC3L (BioGRID) [PMID 33961781]; NOC4L (BioGRID) [PMID 33961781]; NOL10 (BioGRID) [PMID 33961781]; NOL12 (BioGRID) [PMID 33961781]; NOL8 (BioGRID) [PMID 32433965]; NONO (BioGRID) [PMID 32433965]; NOP16 (BioGRID) [PMID 24778252]; NOP2 (BioGRID) [PMID 33961781]; NOP53 (BioGRID) [PMID 33961781]; NPM1 (BioGRID) [PMID 32433965].
ADARB1 interacts with NPM3 (BioGRID) [PMID 32433965]; NSA2 (BioGRID) [PMID 33961781]; NSD2 (BioGRID) [PMID 33961781]; NUMA1 (BioGRID) [PMID 32433965]; NUP153 (BioGRID) [PMID 32433965]; NVL (BioGRID) [PMID 33961781, 34133714]; OTUD4 (BioGRID) [PMID 31138677]; PABPC4 (BioGRID) [PMID 32433965]; PBRM1 (BioGRID) [PMID 32433965]; PCBP1 (BioGRID) [PMID 32433965]; PDCD11 (BioGRID) [PMID 33961781]; PES1 (BioGRID) [PMID 32433965]; PHF14 (BioGRID) [PMID 32433965]; PIGU (BioGRID) [PMID 32433965]; PIN1 (IntAct/BioGRID) [PMID 21847096]; PLEC (BioGRID) [PMID 32433965]; PNPT1 (IntAct/BioGRID) [PMID 32296183]; POLD1 (BioGRID) [PMID 32433965]; POLH (BioGRID) [PMID 32433965]; POP1 (BioGRID) [PMID 33961781]; POTEF (BioGRID) [PMID 32433965]; POTEI (BioGRID) [PMID 32433965]; POTEJ (BioGRID) [PMID 32433965]; POTEKP (BioGRID) [PMID 32433965]; PPAN (BioGRID) [PMID 33961781].
ADARB1 interacts with PPIA (BioGRID) [PMID 32433965]; PPP2CB (BioGRID) [PMID 19156129]; PRKRA (IntAct/BioGRID) [PMID 32296183, 33961781, 35914814]; PRP4K (BioGRID) [PMID 33961781]; PRPF3 (BioGRID) [PMID 32433965]; PRR3 (BioGRID) [PMID 33961781]; PSPC1 (BioGRID) [PMID 32433965]; PSTPIP1 (BioGRID) [PMID 32433965]; PTBP1 (BioGRID) [PMID 32433965]; PUF60 (BioGRID) [PMID 32433965]; PUM3 (BioGRID) [PMID 33961781]; PURA (BioGRID) [PMID 33961781]; RAB6A (BioGRID) [PMID 32433965]; RAB6B (BioGRID) [PMID 32433965]; RAD23A (BioGRID) [PMID 19292762]; RAD50 (BioGRID) [PMID 32433965]; RALY (BioGRID) [PMID 33961781]; RAN (BioGRID) [PMID 32433965]; RARA (BioGRID) [PMID 32433965]; RBFOX2 (BioGRID) [PMID 34133714]; RBM10 (BioGRID) [PMID 32433965]; RBM14 (BioGRID) [PMID 32433965]; RBM19 (BioGRID) [PMID 33961781]; RBM25 (BioGRID) [PMID 32433965]; RBM26 (BioGRID) [PMID 32433965].
ADARB1 interacts with RBM28 (BioGRID) [PMID 33961781]; RBM34 (BioGRID) [PMID 33961781]; RBX1 (BioGRID) [PMID 30349055]; REXO4 (BioGRID) [PMID 33961781]; RFC1 (BioGRID) [PMID 32433965]; RGPD1 (BioGRID) [PMID 32433965]; RGPD2 (BioGRID) [PMID 32433965]; RPF1 (BioGRID) [PMID 33961781]; RPF2 (BioGRID) [PMID 33961781]; RPL10A (BioGRID) [PMID 33961781]; RPL11 (BioGRID) [PMID 32433965, 33961781]; RPL12 (BioGRID) [PMID 33961781]; RPL13 (BioGRID) [PMID 33961781]; RPL13A (BioGRID) [PMID 33961781]; RPL14 (BioGRID) [PMID 33961781]; RPL15 (BioGRID) [PMID 32433965, 33961781]; RPL17 (BioGRID) [PMID 33961781]; RPL18 (BioGRID) [PMID 33961781]; RPL18A (BioGRID) [PMID 32433965, 33961781]; RPL19 (BioGRID) [PMID 33961781]; RPL21 (BioGRID) [PMID 33961781]; RPL22 (BioGRID) [PMID 32433965]; RPL26 (BioGRID) [PMID 33961781]; RPL26L1 (BioGRID) [PMID 33961781]; RPL27 (BioGRID) [PMID 33961781].
ADARB1 interacts with RPL27A (BioGRID) [PMID 33961781]; RPL28 (BioGRID) [PMID 32433965]; RPL29 (BioGRID) [PMID 33961781]; RPL3 (BioGRID) [PMID 32433965, 33961781]; RPL30 (BioGRID) [PMID 33961781]; RPL31 (BioGRID) [PMID 33961781]; RPL32 (BioGRID) [PMID 33961781]; RPL35A (BioGRID) [PMID 33961781]; RPL36AL (BioGRID) [PMID 33961781]; RPL37A (BioGRID) [PMID 33961781]; RPL4 (BioGRID) [PMID 32433965, 33961781]; RPL5 (BioGRID) [PMID 33961781]; RPL6 (BioGRID) [PMID 33961781]; RPL7 (BioGRID) [PMID 33961781]; RPL7A (BioGRID) [PMID 33961781]; RPL7L1 (BioGRID) [PMID 33961781]; RPL8 (BioGRID) [PMID 32433965]; RPLP0 (BioGRID) [PMID 33961781]; RPLP1 (BioGRID) [PMID 33961781]; RPLP2 (BioGRID) [PMID 33961781]; RPRD2 (BioGRID) [PMID 32433965]; RPS10 (BioGRID) [PMID 33961781]; RPS13 (BioGRID) [PMID 33961781]; RPS26 (BioGRID) [PMID 33961781]; RPS27A (BioGRID) [PMID 32433965].
ADARB1 interacts with RPS3A (BioGRID) [PMID 33961781]; RPS6 (BioGRID) [PMID 33961781]; RPS7 (BioGRID) [PMID 32433965]; RPS8 (BioGRID) [PMID 33961781]; RPS9 (BioGRID) [PMID 32433965]; RRBP1 (BioGRID) [PMID 32433965]; RRP12 (BioGRID) [PMID 33961781]; RRP1B (BioGRID) [PMID 33961781]; RRP8 (BioGRID) [PMID 33961781]; RRS1 (BioGRID) [PMID 24778252, 33961781]; RSBN1 (BioGRID) [PMID 33961781]; RSBN1L (BioGRID) [PMID 33961781]; RSL1D1 (IntAct/BioGRID) [PMID 33961781, 35914814]; RSL24D1 (BioGRID) [PMID 33961781]; RUVBL2 (BioGRID) [PMID 32433965]; SART3 (BioGRID) [PMID 32433965]; SCAF1 (BioGRID) [PMID 33961781]; SCML2 (BioGRID) [PMID 32433965]; SDAD1 (BioGRID) [PMID 24778252, 33961781]; SEPTIN10 (BioGRID) [PMID 32433965]; SEPTIN2 (BioGRID) [PMID 32433965]; SEPTIN9 (BioGRID) [PMID 32433965]; SERBP1 (BioGRID) [PMID 32433965]; SF3A1 (BioGRID) [PMID 32433965]; SF3A3 (BioGRID) [PMID 32433965].
ADARB1 interacts with SF3B1 (BioGRID) [PMID 32433965]; SF3B2 (BioGRID) [PMID 32433965]; SF3B3 (BioGRID) [PMID 32433965]; SFPQ (BioGRID) [PMID 32433965]; SIN3A (BioGRID) [PMID 32433965]; SIN3B (BioGRID) [PMID 32433965]; SLC25A10 (BioGRID) [PMID 32433965]; SLC25A31 (BioGRID) [PMID 32433965]; SLC2A1 (BioGRID) [PMID 32433965]; SMARCA1 (BioGRID) [PMID 32433965]; SMARCA4 (BioGRID) [PMID 32433965]; SMARCA5 (BioGRID) [PMID 32433965]; SMARCC1 (BioGRID) [PMID 32433965]; SMARCC2 (BioGRID) [PMID 32433965]; SMC1A (BioGRID) [PMID 32433965]; SMC2 (BioGRID) [PMID 32433965]; SNRNP70 (IntAct) [PMID 35914814]; SNRPA1 (BioGRID) [PMID 32433965]; SNRPD1 (BioGRID) [PMID 32433965]; SNW1 (BioGRID) [PMID 32433965]; SPATS2L (BioGRID) [PMID 33961781]; SPTY2D1 (BioGRID) [PMID 33961781]; SRPK1 (BioGRID) [PMID 33961781]; SRPK2 (BioGRID) [PMID 33961781]; SRSF1 (BioGRID) [PMID 33961781].
ADARB1 interacts with SRSF11 (BioGRID) [PMID 32433965]; SRSF5 (BioGRID) [PMID 33961781]; SRSF8 (BioGRID) [PMID 33961781]; SSRP1 (BioGRID) [PMID 32433965]; STAU1 (IntAct/BioGRID) [PMID 32296183, 33961781]; STAU2 (BioGRID) [PMID 33961781]; STEEP1 (BioGRID) [PMID 32433965]; STOX1 (IntAct/BioGRID) [PMID 32296183]; STRBP (IntAct/BioGRID) [PMID 24778252, 32296183, 32433965, 33961781]; SUGP2 (BioGRID) [PMID 32433965]; SURF6 (IntAct/BioGRID) [PMID 33961781, 35914814]; SYNCRIP (BioGRID) [PMID 32433965]; TAF1A (BioGRID) [PMID 33961781]; TAF1B (BioGRID) [PMID 33961781]; TAF1C (BioGRID) [PMID 33961781]; TAF1D (BioGRID) [PMID 33961781]; TARBP2 (IntAct/BioGRID) [PMID 32296183]; TCEANC (IntAct/BioGRID) [PMID 32296183]; TCERG1 (BioGRID) [PMID 32433965]; TCF20 (IntAct/BioGRID) [PMID 26496610]; TCOF1 (BioGRID) [PMID 32433965]; TENT4B (BioGRID) [PMID 33961781]; TFIP11 (BioGRID) [PMID 32433965]; THOC2 (BioGRID) [PMID 32433965]; TMPO (BioGRID) [PMID 32433965].
ADARB1 interacts with TOP2A (BioGRID) [PMID 32433965]; TOP2B (BioGRID) [PMID 32433965]; TOX4 (BioGRID) [PMID 32433965]; TP53BP1 (BioGRID) [PMID 32433965]; TPR (BioGRID) [PMID 32433965]; TRIM25 (BioGRID) [PMID 29117863, 32433965]; TRIM67 (BioGRID) [PMID 36215168]; TRMT1L (BioGRID) [PMID 32433965]; TSR1 (BioGRID) [PMID 32433965]; TTF1 (BioGRID) [PMID 33961781]; TTN (BioGRID) [PMID 32433965]; TUBA1A (BioGRID) [PMID 32433965]; TUBA1B (BioGRID) [PMID 32433965]; TUBA1C (BioGRID) [PMID 32433965]; TUBA3C (BioGRID) [PMID 32433965]; TUBA4A (BioGRID) [PMID 32433965]; TUBA8 (BioGRID) [PMID 32296183, 32433965]; TUBB (BioGRID) [PMID 32433965]; TUBB1 (BioGRID) [PMID 32433965]; TUBB6 (BioGRID) [PMID 32433965]; TUBB8 (BioGRID) [PMID 32433965]; TUT7 (BioGRID) [PMID 33961781]; U2AF2 (BioGRID) [PMID 32433965]; U2SURP (BioGRID) [PMID 32433965]; UBA52 (BioGRID) [PMID 32433965].
ADARB1 interacts with UBB (BioGRID) [PMID 32433965]; UBBP4 (BioGRID) [PMID 32433965]; UBC (BioGRID) [PMID 32433965]; UBE2I (IntAct/BioGRID) [PMID 32296183, 35914814]; UPF1 (BioGRID) [PMID 33961781]; URB1 (BioGRID) [PMID 33961781]; USP36 (BioGRID) [PMID 32433965]; USP39 (BioGRID) [PMID 26344197]; USP7 (BioGRID) [PMID 36243803]; UTP3 (BioGRID) [PMID 33961781]; VARS1 (BioGRID) [PMID 32433965]; VDAC2 (BioGRID) [PMID 32433965]; WAPL (BioGRID) [PMID 32433965]; WDR3 (BioGRID) [PMID 32433965]; WDR36 (BioGRID) [PMID 32433965, 33961781]; WDR46 (BioGRID) [PMID 33961781]; WDR82 (BioGRID) [PMID 32433965]; WRN (BioGRID) [PMID 32433965]; WWP2 (IntAct/BioGRID) [PMID 21847096]; XRCC6 (BioGRID) [PMID 32433965]; XRN2 (BioGRID) [PMID 32433965]; YBX3 (BioGRID) [PMID 33961781]; YTHDC1 (BioGRID) [PMID 34048709]; YTHDC2 (BioGRID) [PMID 33961781]; ZBTB11 (BioGRID) [PMID 33961781].
ADARB1 interacts with ZBTB24 (BioGRID) [PMID 33961781]; ZBTB33 (BioGRID) [PMID 32433965]; ZBTB41 (BioGRID) [PMID 33961781]; ZC3HAV1 (BioGRID) [PMID 33961781]; ZC3HC1 (BioGRID) [PMID 32433965]; ZCCHC17 (BioGRID) [PMID 33961781]; ZCRB1 (BioGRID) [PMID 33961781]; ZFP62 (BioGRID) [PMID 33961781]; ZFR (BioGRID) [PMID 24778252, 32433965, 33961781]; ZMAT4 (IntAct/BioGRID) [PMID 32296183]; ZNF22 (BioGRID) [PMID 33961781]; ZNF346 (IntAct/BioGRID) [PMID 32296183, 32433965]; ZNF354A (BioGRID) [PMID 33961781]; ZNF354B (BioGRID) [PMID 33961781]; ZNF48 (BioGRID) [PMID 33961781]; ZNF483 (BioGRID) [PMID 33961781]; ZNF512 (BioGRID) [PMID 33961781]; ZNF624 (BioGRID) [PMID 33961781]; ZNF629 (BioGRID) [PMID 33961781]; ZNF638 (BioGRID) [PMID 32433965]; ZNF689 (BioGRID) [PMID 33961781]; ZNF768 (BioGRID) [PMID 33961781]; ZNF770 (BioGRID) [PMID 33961781]; ZNF771 (BioGRID) [PMID 33961781]; ZNF777 (BioGRID) [PMID 33961781].
ADARB1 interacts with ZNF800 (BioGRID) [PMID 33961781]; ZNF845 (BioGRID) [PMID 33961781]; ZNF92 (BioGRID) [PMID 33961781]; ZSCAN25 (BioGRID) [PMID 33961781].